hearing loss, sensorineural
Homo sapiens, Harmonizome dataset GAD Gene-Disease Associations

Set type: disease
Association: gene-disease associations curated from genetic association studies
Measurement: genetic association by data aggregation from genome-wide association and other genetic association studies

Genes (10):
GJB2, GJB6, MT-TS1, MTO1, MYO1C, MYO1F, NR4A2, OTOF, SLC26A4, TRMU
